GO term: glutathione biosynthetic process
Species: Saccharomyces cerevisiae S288C
Database: Gene Ontology annotations
Description: The chemical reactions and pathways resulting in the formation of glutathione, the tripeptide glutamylcysteinylglycine, which acts as a coenzyme for some enzymes and as an antioxidant in the protection of sulfhydryl groups in enzymes and other proteins.
Identifier: GO:0006750
Synonyms: glutathione anabolism; glutathione biosynthesis; glutathione formation; glutathione synthesis
Parent terms: is a glutathione metabolic process; is a nonribosomal peptide biosynthetic process; is a modified amino acid biosynthetic process; is a sulfur compound biosynthetic process
Aspect: biological process
Evidence codes: IBA biological aspect of ancestor; IDA direct assay; IEA electronic annotation; IMP mutant phenotype; RCA reviewed computational analysis

Genes annotated directly (3):
- MET16 (phosphoadenylyl-sulfate reductase (thioredoxin)): involved in, IMP PMID:22234534
- GSH1 (glutamate--cysteine ligase): involved in, IDA PMID:1687097; IMP PMID:8768524; IEA; IBA; 1 more
- GSH2 (glutathione synthase): involved in, IMP PMID:9512666; IEA; IBA; RCA
